Gene list: MP:0001132 absent mature ovarian follicles
Species: Mus musculus
Database: Enrichr library MGI Mammalian Phenotype 2017
Set type: genes associated with a phenotype

Genes (24):
- Fshr (follicle stimulating hormone receptor)
- Kiss1 (KiSS-1 metastasis-suppressor)
- Tex12 (testis expressed 12)
- Foxl2 (forkhead box L2)
- Lhcgr (luteinizing hormone/choriogonadotropin receptor)
- Spo11 (SPO11 initiator of meiotic double stranded breaks)
- Taf4b (TATA-box binding protein associated factor 4b)
- Cga (glycoprotein hormones, alpha subunit)
- Stra8 (stimulated by retinoic acid gene 8)
- Cyp27b1 (cytochrome P450, family 27, subfamily b, polypeptide 1)
- Kiss1r (KISS1 receptor)
- Apc (APC, WNT signaling pathway regulator)
- Npc1 (NPC intracellular cholesterol transporter 1)
- Syce3 (synaptonemal complex central element protein 3)
- Fads2 (fatty acid desaturase 2)
- Gja1 (gap junction protein, alpha 1)
- Csf2 (colony stimulating factor 2 (granulocyte-macrophage))
- Arid5b (AT-rich interaction domain 5B)
- Fzd1 (frizzled class receptor 1)
- Kl (klotho)
- Esr1 (estrogen receptor 1 (alpha))
- Egr1 (early growth response 1)
- Fshb (follicle stimulating hormone beta)
- Gdf9 (growth differentiation factor 9)
